Transcription factor: ZNF668 (zinc finger protein 668)
Species: Homo sapiens
Database: ChEA3 tissue library, other lower GI
Content: genes co-expressed with the factor in samples of this tissue

Co-expressed genes (300):
MANBAL, YIF1A, PIN1, CSNK2B, RFXANK, RABGGTA, CLPP, DDA1, MRPL34, RPL26L1, DRAP1, RTL8A, ISOC2, BAD, COX8A, ARL2, APRT, AKT1S1, TOMM6, LAMTOR1, POLR2L, CCDC124, NHP2, POLR2F, CCS,
RNASEK, GET3, OTUB1, ELOF1, TMEM219, NDUFA11, COPS9, RPS15, UQCC3, UBXN1, RABAC1, RPL18, SNRPA, DNAJC4, SCAND1, MRPL51, TRAPPC1, ATOX1, GPR137, NME3, CIAO2B, TADA3, CUTA, ZNHIT1, HCFC1R1,
COMMD1, TIMM13, DPM2, SH3BGRL3, C12orf57, CDK5, RPL36, BTF3, RPS28, SNRPB, BANF1, PMF1, MRPS21, CCDC12, LSM7, NDUFA8, ELOB, NDUFAF3, LAMTOR4, PRCC, ATP5MC1, IDH3G, FLYWCH2, PARK7, G6PC3,
SNRPD3, ATP5PO, TIMM8B, GPS1, COPE, BACC1, RNF7, TBCB, SUGP1, HIGD2A, NDUFB11, NEDD8, RNH1, NDUFAF2, NDUFB10, UBL7, CLTA, MRPL53, EMC6, FMC1, TMEM11, FIS1, MRPS12, FAU, DCTN3,
DGUOK, ZMAT5, COA4, SELENOH, ATP5MC2, MRPL55, MLST8, RPS19BP1, TOMM7, PPDPF, NDUFB8, DPM3, TARBP2, LSM2, MCRIP1, PHPT1, TXN2, KRTCAP2, SELENOW, RPS29, UQCC2, PAM16, VPS28, COX6C, METTL26,
S100A16, LAMTOR2, PFDN5, NDUFA13, SPAG7, TBCC, NME2, ERCC1, SF3B6, SGTA, PSMB6, NDUFS7, MPV17, NDUFB7, SMIM7, PSMB7, RPP21, UQCR11, COX4I1, MRPL28, POLR2G, ARF5, KDELR1, UXT, RPL29,
UBA52, RNASEH2C, NDUFA6, WDR83OS, MRPL2, MRPS24, NDUFS5, NDUFB2, AP2S1, LSM10, MRPL27, SEC61B, NBDY, THAP7, TRMT112, COX6A1, SNRPD2, SGF29, NUTF2, HSD17B10, BCKDK, DDT, ATP6V1F, TIMM17B, RPL19,
ATP5MF, UQCRH, ANAPC11, MRPL43, HSPB1, SF3B4, POP7, MICOS13, C19orf53, USE1, AIP, RPS13, COMMD3-BMI1, RPS21, DMAC2, ATP5MJ, ADRM1, CHCHD1, PHF5A, CCDC167, SSR2, NSMCE1, VPS16, TMSB4XP4, AIMP2,
MZT2B, SLC25A6, AURKAIP1, GABARAP, PSME1, TSSC4, MAP1S, HAX1, PRDX2, ZNF593, TMEM256, MYG1, NDUFA12, MRPS11, SPCS1, RHOG, JOSD2, ITPA, MRPL57, MRPL12, YIPF3, SSU72, DBI, NPRL2, RBX1,
VKORC1, ATP5PF, SIVA1, BUD31, TMEM205, EXOSC7, SSNA1, NELFE, FAM32A, SNX17, BOLA2, RPS9, POLR2J, TMEM175, APOBEC3C, GFUS, TMEM179B, RNF181, MRPS18B, NDUFS8, GTF2F1, COXFA4, COX7C, SSR4, OST4,
NAA38, IKBKG, NDUFS3, RPL36AL, MTX1, CHID1, EIF3K, CREB3, ATP5MK, PNKD, PSMB1, NDUFA2, NAXE, ATP5MG, DNAJC30, RPL37, NUBP2, SERTAD1, EIF3G, SNU13, STOML2, LAGE3, SNRPB2, PEMT, EMC4,
SCO2, SIL1, SAP18, RPS15A, PRDX6, ISG15, AC012314.1, AC012314.2, AC012314.3, AC012314.4, AC012314.5, AC012314.6, CTC-487M23.8, TMEM53, MICOS10, COMMD6, EMD, PTRHD1, RHOC, R3HCC1, DAD1, SNRPD1, PQBP1, SURF2, FAM89B
